# FOXK2 (forkhead box K2)

Organism: Homo sapiens
Source: ChEA3 tissue library, ovary
Content: genes co-expressed with the factor in samples of this tissue

Co-expressed genes (300):
PTGER4P2, PTGER4P3, CTD-2587H24.1, PPP1R14BP5, NEURL1B, MBD2, RPL12P28, RP11-323I15.2, MYOD1, REXO1L11P, SPACA5B, KRTAP5-10, RP5-854E16.2, GOLGA2P1, HNRNPA1P2, TUBG1P, KCNH3, NFYC, IP6K3, POU5F1P6, SNCB, STIP1P3, KRTAP12-2, RPL7P3, RPS3AP44,
ATP1A2, EXTL1, BECN2, DIP2C, RP11-104H15.12, RP11-404O13.4, KRT8P18, CCDC182, LENEP, RP11-325K19.6, RSPH6A, OR9A3P, RP11-172C16.4, C1QTNF2, RP1-272E8.2, RP11-108K14.8, FBRS, SLC9A3P3, FOXJ3, DDX11L5, MSTO2P, SRF, GLRA2, LSM14B, NLGN2,
KIAA1549, OR6L1P, SIGLEC12, RP11-335M9.1, SOX8, B3GALT6, RPA2P3, ZNF77, NMNAT1P2, LLNLF-136C3.1, RP11-444E17.6, GUSBP4, ZSWIM6, GNA11, RP11-492O8.1, RP11-74D3.2, GAL3ST3, HEATR9, H2BC19P, RHOJ, RP11-112N23.1, THAP4, KRT18P7, AQP7P2, HMGB1P14,
SOX12, FAAP100, THBS3, RP1-272E8.1, STK25, RP11-316E14.2, CTBP2P7, GNG3, CARNS1, CTC-559E9.9, ELL, FASN, ABLIM2, RP11-142L4.2, TBC1D16, RP11-160C18.5, MED24, SETD1A, RP11-190G13.4, PKD1P6, PCGF2, OGFOD3, ATG4B, SNX29, AQP7P3,
NPRL3, ARK2C, PNMT, ABCC1, TBCD, HOXA6, CHERP, FUS, GAK, FAM166AP7, CSNK1D, RPL5P24, RP11-496I2.5, CHRNA1, RP11-476J6.1, WIZ, CEP128, RP11-7F18.1, MTND1P9, FKBP10, TMEM129, SRCAP, GPR153, ASPNAT, SEPHS1P6,
DUS1L, BTLA, MOB3A, GIT1, RNPS1P1, NCOR2, CRB3, MYBPH, CASKIN2, FZD2, HNRNPA0, SGSH, RBM15B, DMWD, OR10Q2P, RPL29P14, DVL2, CASTOR2, NDUFA11, CERS1, ZNF512B, ACTN4P1, UVSSA, MIR1199, STIM2,
ZMIZ1, RP1-228P16.7, ESRRB, GTF3C1, RARA, INPPL1, HSPBP1, HEXD, LTBP4, CBX2, TNPO2, CRAMP1, UBE2O, PBX2, UPF1, GID8, EIF4EBP3, DGCR2, ATP13A1, PHOX2A, MTA1, LRCH4, BEND3, SLC33A2, FAM86FP,
PPP1R9B, DVL3, RPL35P8, FAM47A, EPHB2, MEN1, PIGQ, SEPTIN9, ZNF598, RAI1, RABL6, LINGO4, RSAD1, PHOSPHO1, JMJD4, ARMC5, ZCCHC2, HDAC7, PCDHB19P, FSCN2, PRPF40B, TCF3, DCAF7, EHMT2, RAB11B,
PRR12, RP11-293K19.1, EP400, TBC1D25, ARHGDIA, WASH3P, REPIN1, ERF, RNF187, KB-1433G4.1, ILF3, GRID2IP, ARHGEF17, CUEDC1, SLC4A11, GCN1, CTXN1, LDB1, GSK3A, CIZ1, DENND4B, NPLOC4, B4GALT7, ZNF142, HGS,
OR7E148P, SAMD11, FBXL19, RNF44, NEURL4, CPNE1, DGKQ, ZNF358, BTBD2, RORA, PHRF1, RP11-420K14.9, REEP4, ADAMTS7, RAB40C, CHMP4B, ARFGAP1, SMARCA4, RP11-486O13.5, CROCC, MAZ, ZSWIM9, POMGNT2, OPRL1, CDC42BPB,
AKAP17A, ZDHHC8, LRRC45, SKAP1, TMEM94, HSPA7, RP11-93O17.1, BCL9L, USP17L8, SPDYE2B, GLIS2, ZNF517, SRRM2, DNAL4, PTPN23, AC130709.1, PKN1, FHL3, TP53I11, RNF26, SDF2L1, ZNF853, FAM86B1, PTOV1, RP11-671M22.4,
TBC1D10B, SLC38A10, UBN1, RP11-244N20.7, JMJD8, YTHDF1, RBM14, AP3D1, ZFTRAF1, CRTC1, ZNF710, ARHGAP39, CNNM3, ZNF687, OXLD1, RP11-1212A22.1, ARL8A, SLC2A4RG, HDAC10, SMG7, ZCCHC3, TRAF7, MAU2, FBN3, BRD4
